Organism: Mus musculus
Source: MSigDB 2026.2.Mm, Mammalian Phenotype Ontology

Members (21):
Jak3, Arid5b, Bmi1, Rps27l, Sgpl1, Asl, Ten1, Cux1, Il2rg, Trex1, Abcc4, Tcf7, Ttc7, Atm, Lrrc8a, Ikzf1, Rrm2b, Abl1, Abcc10, Csf1, Lama2

Set: MP_SMALL_THYMUS_CORTEX
decreased size of the outer part of a thymus lobule that surrounds the medulla and is composed of closely packed lymphocytes
Exact source: MP:0013592
